Phenotype: Orbital cyst
Species: Homo sapiens
Database: Human Phenotype Ontology gene annotations
Description: Presence of a cyst in the region of the periorbital tissues. Orbital cysts can be derived from epithelial or glandular tissue within or surrounding the orbit (lacrimal glands, salivary glands, conjunctival, oral, nasal, or sinus epithelium).
Identifier: HP:0001144
Synonyms: Cyst of eye socket; Orbital cysts
Parent terms: is a Abnormality of the orbital region
Child terms with annotated genes: Periorbital dermoid cyst (1)

Genes with this phenotype in their diseases (3):
- BMP4 (bone morphogenetic protein 4): microphthalmia with brain and digit anomalies (OMIM:607932)
- PAX2 (paired box 2): renal coloboma syndrome (OMIM:120330)
- PTCH1 (patched 1): basal cell nevus syndrome 1 (OMIM:109400)

Further genes annotated to more specific terms (1):
PAX1
